Organism: Homo sapiens
Source: Enrichr library Orphanet Augmented 2021
Set type: genes associated with a disease
Resource: http://www.orphadata.org/

Genes (101):
LRRC25 ARRB2 SH2D3C CD300E LILRA6 NCF1 ADGRE3 NCF1B GIMAP4 CD300A JAML IL10RA MS4A6A SPI1 TLR8 ARHGAP9 HK3 PARVG CSF3R RASGRP2 CD163 FCN1 PRKCB SASH3 AQP9
CLEC10A CD4 BIN2 PIK3R5 LILRB2 LOXHD1 C5AR1 CLEC7A LCP2 AOAH CFP LILRA1 SLC11A1 MYO1F MNDA SIGLEC10 SIGLEC9 CDH23 FCGR3A CX3CR1 MPEG1 SIGLEC7 LILRA2 ADA2 LILRB3
TYROBP FGD2 NFAM1 LILRB4 SLA CEACAM4 PILRA AIF1 HCK C1orf162 FPR1 PLXNC1 FCER1G ALOX5 CD300LF CYTH4 IGSF6 CD300LB PSTPIP1 CYBB LILRA5 F13A1 DPEP2 RASGRP4 CR1
RASSF2 SIGLEC1 GLT1D1 PRAM1 P2RY13 SLC24A4 CSF1R IKZF1 FCGR3B PDE1B C10orf105 RNASE6 PLCB2 MS4A14 CLEC12A FCGR2C FGR ADGRE4P C11orf21 FGL2 LST1 HRH2 ITGAM TAGAP ITGAX
NAIP

Set: TSH-secreting pituitary adenoma ORPHA:91347
